positive regulation of leukocyte differentiation
Homo sapiens, Harmonizome dataset GO Biological Process Annotations 2025

Any process that activates or increases the frequency, rate or extent of leukocyte differentiation. (Gene Ontology, GO_1902107)

Link: http://amigo.geneontology.org/amigo/term/GO:1902107
Set type: biological process
Association: gene-biological process associations from curated gene annotations
Measurement: association by literature curation

Genes (8):
PRKDC, LGALS1, NCKAP1L, HMGB1, XRCC6, AGER, LGALS9, LGALS3
